Organism: Bos taurus
Source: Gene Ontology annotations
Aspect: biological process
Evidence codes: IBA biological aspect of ancestor

Genes annotated directly: involved in, IBA (4):
G3MYU8 SGO1 SGO2 PTTG1

Further genes annotated to more specific terms (30):
- A0A3Q1LIK2
- BAG6 (BAG cochaperone 6)
- C10H14orf39 (chromosome 10 C14orf39 homolog)
- C3H1orf146 (chromosome 3 C1orf146 homolog)
- DMC1 (DNA meiotic recombinase 1)
- FANCD2 (FA complementation group D2)
- HORMAD1 (HORMA domain containing 1)
- HORMAD2 (HORMA domain containing 2)
- IHO1 (interactor of HORMAD1 1)
- KASH5 (KASH domain containing 5)
- MEI4 (meiotic double-stranded break formation protein 4)
- MEIOC (meiosis specific with coiled-coil domain)
- MSH5 (mutS homolog 5)
- PSMC3IP (PSMC3 interacting protein)
- RNF212B (ring finger protein 212B)
- SHOC1 (shortage in chiasmata 1)
- SIRT7 (sirtuin 7)
- SKP1 (S-phase kinase associated protein 1)
- SPATA22 (spermatogenesis associated 22)
- SYCE1 (synaptonemal complex central element protein 1)
- SYCE1L (synaptonemal complex central element protein 1 like)
- SYCE3 (synaptonemal complex central element protein 3)
- SYCP1 (synaptonemal complex protein 1)
- TERB1 (telomere repeat binding bouquet formation protein 1)
- TERB2 (telomere repeat binding bouquet formation protein 2)
- TEX11 (testis expressed 11)
- TEX12 (testis expressed 12)
- TEX15 (testis expressed 15, meiosis and synapsis associated)
- TRIP13 (thyroid hormone receptor interactor 13)
- ZWINT (ZW10 interacting kinetochore protein)

GO term: homologous chromosome segregation
The cell cycle process in which replicated homologous chromosomes are organized and then physically separated and apportioned to two sets during the first division of the meiotic cell cycle. Each replicated chromosome, composed of two sister chromatids, aligns at the cell equator, paired with its homologous partner; this pairing off, referred to as synapsis, permits genetic recombination. One homolog (both sister chromatids) of each morphologic type goes into each of the resulting chromosome sets.
Identifier: GO:0045143
Synonyms: meiosis I, chromosome segregation
Parent terms: is a meiotic chromosome segregation; part of meiosis I
Child terms with annotated genes: homologous chromosome pairing at meiosis (29); meiotic metaphase I homologous chromosome alignment (1); chromosome localization to nuclear envelope involved in homologous chromosome segregation (3)
